Organism: Homo sapiens
Source: ChEA3 tissue library, retina
Content: genes co-expressed with the factor in samples of this tissue

Co-expressed genes (299):
PNPO, IQGAP1, ATL3, DOCK5, HS3ST3A1, GATAD2A, ARAP2, SSR3, AC004231.7, FLNC, LRRC59, LARP4B, GNG12, SIPA1L3, PSMD2, RAB8A, DPP9, NFIC, MYO1C, PVR, FLII, DIAPH3, UHMK1, KRT80, KHSRP,
TMED7-TICAM2, EIF4G1, CATSPER1, FAM120A, DAZAP1, LUZP1, REXO1, IRAK1, HCFC1, TICAM1, CSK, VASP, CD2AP, KRT34, CDR2L, ULBP3, SIRPA, RB1, SH3RF2, RAB11FIP5, SH2D4A, ELF4, PARP4, PABPC1, STK11,
SEC61A1, ADRA1B, CHMP4C, RAPH1, PALM2AKAP2, CALU, ANXA3, ANKRD30BL, MBOAT7, SERPINB7, SLC25A43, RNF126, GCSAM, EDEM1, MAP7D3, CAPN2, ZNF703, FOSL2, LASP1, LAMP1, VPS4B, CGB7, C3orf52, CLCF1, CANT1,
BAG3, TAGLN2, ADAT3, WDR1, GNA11, MEX3D, ULBP2, GREP1, ARPC2, TPM3, CORO1C, STX11, PPP1R9B, SLC25A1P5, DVL1, UBE3C, UPF1, AC093616.4, LRRFIP1, RAB22A, MAP7D1, NF2, PPP1R13L, RAP1AP, VRK2,
RHOA, ARHGEF10, TLN1, KRT31, AIDA, CLIC4, PIEZO1, CBX6, GNPNAT1, TMEM248, MAPKAPK2, ADAM9, NFATC2, NCEH1, KMT5A, MYADM, SMS, FAS, REEP4, DIAPH1, SCAF1, TMEM54, SMC2, DCBLD2, PHACTR2,
PIP4K2A, AC234582.1, GPAT3, MYH9, CTTN, KCTD9, DUSP14, ACTN1, UBE2J2, EIF5A, RAC1, AXL, LGALS2, HDLBP, NCLN, PPP6R1, USP14, PSMD11, TOMM40, STAC, RAET1K, ACTN4, PTPN11, MAP2K3, FLNA,
ZNF598, DLC1, PSMD12, CLIP1, LETM1, GSPT1, UGCG, FURIN, RALB, MYL12B, C17orf67, KPNB1, ABHD12, CAP1, TUFT1, LRRC8E, MAPKAP1, TMED2, CDH4, SWAP70, PICALM, ZDHHC7, TMBIM1, UBE2S, COTL1,
MSX1, ASCC3, CHP1, SLC39A14, NIPA2, MLEC, SOAT1, CCDC137, ANKRD13A, CAST, SERPINE1, ADAM12, PALLD, ARHGDIA, FAM91A1, NUDT19, DGKZ, TUBB6, EHD4, MARCHF4, RAI14, LARP1, IFNA20P, BCL9L, EPHA2,
SP6, PKN1, RHOC, MLXIP, VARS1, MSN, IFITM4P, EPG5, IPO8, ELK3, ARF6, RRAS2, ITPKA, PKP2, OSBPL3, ZDHHC3, GLTP, PFN1, ETF1, PLCB3, ZC3H4, STEAP3, RP11-745A24.1, RPL13AP20, EPN1,
SH2D5, ITGB1, TBXA2R, TRIM6, GLIPR1, PAWR, NDST1, MYL12A, PLPP4, CAPN15, ASAP1, IRS2, STBD1, WSB2, TMEM217, RP13-128O4.3, PTBP1, CLIC1, GBX2, MSANTD3, PXDC1, GARS1, NEK7, SEC16A, AOX1,
RRAS, MAP3K3, CAPZB, ANKRD11, TRPS1, TRIM8, EIF3A, SAMD4A, UCN, SLC16A13, IGF2R, CDV3, ZYX, HACD2, BMAL2, ATP13A3, FMNL3, DHX37, ATP8B1, M6PR, RAVER1, MBNL1, RHEB, ZNF865, SELPLG,
NIBAN2, SPCS3, EXT1, IKBIP, VAMP3, BROX, ITGA3, DSG2, CDC42EP1, VANGL1, GNB2, ACO1, EIF2S2, FBXW4P1, SLC7A1, WWC3, REXO2, GLRX2, ACTB, OAZ1, UBE2V1P5, GUCD1, MAP2K1, ACTL10

Transcription factor: NKX3-1 (NK3 homeobox 1)
